# Abnormal Cerebellum External Granule Cell Layer Morphology MP:0000872

Organism: Mus musculus
Source: Enrichr library MGI Mammalian Phenotype Level 4 2024
Set type: genes associated with a phenotype
Resource: http://www.informatics.jax.org/

Genes (45):
- Ass1 (argininosuccinate synthetase 1)
- Astn1 (astrotactin 1)
- Atoh1 (atonal bHLH transcription factor 1)
- Bdnf (brain derived neurotrophic factor)
- Cacna1a (calcium channel, voltage-dependent, P/Q type, alpha 1A subunit)
- Cadps2 (Ca2+-dependent activator protein for secretion 2)
- Casp3 (caspase 3)
- Ccnd2 (cyclin D2)
- Cend1 (cell cycle exit and neuronal differentiation 1)
- Chmp1a (charged multivesicular body protein 1A)
- Cxcr4 (C-X-C motif chemokine receptor 4)
- Dner (delta/notch-like EGF repeat containing)
- Egfr (epidermal growth factor receptor)
- Fbxo41 (F-box protein 41)
- Fkrp (fukutin related protein)
- Foxp2 (forkhead box P2)
- Gas1 (growth arrest specific 1)
- Galt (galactose-1-phosphate uridyl transferase)
- Gpr37l1 (G protein-coupled receptor 37-like 1)
- Kcnj6 (potassium inwardly-rectifying channel, subfamily J, member 6)
- Lgi1 (leucine-rich repeat LGI family, member 1)
- Mid1 (midline 1)
- Myh10 (myosin, heavy polypeptide 10, non-muscle)
- Neurod4 (neurogenic differentiation 4)
- Neurog2 (neurogenin 2)
- Nr1d1 (nuclear receptor subfamily 1, group D, member 1)
- Pax6 (paired box 6)
- Pex2 (peroxisomal biogenesis factor 2)
- Plcb4 (phospholipase C, beta 4)
- Plxnb2 (plexin B2)
- Pomgnt1 (protein O-linked mannose beta 1,2-N-acetylglucosaminyltransferase)
- Pura (purine rich element binding protein A)
- Reln (reelin)
- Rogdi (rogdi homolog)
- Rora (RAR-related orphan receptor alpha)
- Rpl27a (ribosomal protein L27A)
- Scn8a (sodium channel, voltage-gated, type VIII, alpha)
- Serpine2 (serine (or cysteine) peptidase inhibitor, clade E, member 2)
- Shh (sonic hedgehog signaling molecule)
- Srrm3 (serine/arginine repetitive matrix 3)
- Sun1 (Sad1 and UNC84 domain containing 1)
- Tbata (thymus, brain and testes associated)
- Thra (thyroid hormone receptor alpha)
- Tmem176b (transmembrane protein 176B)
- Unc5c (unc-5 netrin receptor C)
